# Fanconi anemia complementation group O

Organism: Homo sapiens
Source: Alliance of Genome Resources disease annotations
Evidence codes: IAGP association of genotype and phenotype

A Fanconi anemia that has material basis in homozygous mutation in the RAD51C gene on chromosome 17q21-q24.

Associated genes (1):
- RAD51C (RAD51 paralog C): implicated, IAGP

Identifier: DOID:0111096
Synonyms: FANCO
Parent terms: is a autosomal recessive disease; is a Fanconi anemia
